osteoclast maturation
Danio rerio, Gene Ontology annotations

A developmental process, independent of morphogenetic (shape) change, that is required for an osteoclast cell to attain its fully functional state. An osteoclast is a specialized phagocytic cell associated with the absorption and removal of the mineralized matrix of bone tissue, and which typically differentiates from monocytes.

Identifier: GO:0036179
Parent terms: is a cell maturation; part of osteoclast development
Aspect: biological process
Evidence codes: IMP mutant phenotype

Genes annotated directly (1):
- csf1ra (colony stimulating factor 1 receptor, a): acts upstream of or within, IMP PMID:33184003
